# EPAS1 (endothelial PAS domain protein 1)

Organism: Homo sapiens
Source: RegNetwork

Targets (42):
- USF2 (upstream transcription factor 2, c-fos interacting)
- KDR (kinase insert domain receptor)
- EGLN1 (egl-9 family hypoxia inducible factor 1)
- MAX (MYC associated transcriptional regulator X)
- VEGFB (vascular endothelial growth factor B)
- TGFA (transforming growth factor alpha)
- TGFB3 (transforming growth factor beta 3)
- EP300 (EP300 lysine acetyltransferase)
- PGF (placental growth factor)
- VEGFC (vascular endothelial growth factor C)
- EGLN2 (egl-9 family hypoxia inducible factor 2)
- SLC2A1 (solute carrier family 2 member 1)
- PRKD1 (protein kinase D1)
- VEGFA (vascular endothelial growth factor A)
- NOS3 (nitric oxide synthase 3)
- MMP14 (matrix metallopeptidase 14)
- SERPINE1 (serpin family E member 1)
- PTPRZ1 (protein tyrosine phosphatase receptor type Z1)
- IKBKG (inhibitor of nuclear factor kappa B kinase regulatory subunit gamma)
- COL10A1 (collagen type X alpha 1 chain)
- FLT1 (fms related receptor tyrosine kinase 1)
- ELOB (elongin B)
- EIF3E (eukaryotic translation initiation factor 3 subunit E)
- ARNT2 (aryl hydrocarbon receptor nuclear translocator 2)
- ARNT (aryl hydrocarbon receptor nuclear translocator)
- TGFB1 (transforming growth factor beta 1)
- CCR7 (C-C motif chemokine receptor 7)
- CA9 (carbonic anhydrase 9)
- EGLN3 (egl-9 family hypoxia inducible factor 3)
- VEGFD (vascular endothelial growth factor D)
- BMAL1 (basic helix-loop-helix ARNT like 1)
- PDGFB (platelet derived growth factor subunit B)
- SMAD3 (SMAD family member 3)
- VHL (von Hippel-Lindau tumor suppressor)
- CREBBP (CREB binding lysine acetyltransferase)
- ELOC (elongin C)
- CUL2 (cullin 2)
- MSC (musculin)
- TGFB2 (transforming growth factor beta 2)
- BMAL2 (basic helix-loop-helix ARNT like 2)
- TEK (TEK receptor tyrosine kinase)
- RBX1 (ring-box 1)
